# METRELEPTIN

Organism: Homo sapiens
Source: DGIdb

Targets (5):
- LEP (leptin): PharmGKB
- AGPAT2 (1-acylglycerol-3-phosphate O-acyltransferase 2): PharmGKB
- LEPR (leptin receptor): agonist; ChEMBL, TTD
- BSCL2 (BSCL2 lipid droplet biogenesis associated, seipin): PharmGKB
- LMNB2 (lamin B2): PharmGKB
